microRNA set: translation regulator activity
Species: Mus musculus
Database: miEAA, miRPathDB GO Molecular function mature

microRNAs (12):
mmu-miR-323-5p, mmu-miR-196b-5p, mmu-miR-3092-3p, mmu-miR-511-5p, mmu-miR-331-5p, mmu-miR-3080-3p, mmu-miR-1946a, mmu-miR-1839-5p, mmu-miR-196a-5p, mmu-miR-1946b, mmu-miR-3102-5p, mmu-miR-532-5p
